Relations of Homo sapiens TMTC1 in curated interaction databases, through Pathway Commons

TMTC1 interacts with ATN1 (IntAct) [PMID 32814053]; BACE2 (IntAct) [PMID 32814053]; BAG6 (IntAct) [PMID 32814053]; BCOR (BioGRID) [PMID 26687479]; CRYAA (IntAct) [PMID 32814053]; DNALI1 (IntAct) [PMID 32814053]; DPPA4 (BioGRID) [PMID 26687479]; DYNC1H1 (IntAct) [PMID 32814053]; ERN1 (IntAct) [PMID 32814053]; F13A1 (IntAct) [PMID 32814053]; FGFR3 (IntAct) [PMID 32814053]; FKBP1A (IntAct) [PMID 32814053]; GRIN2C (IntAct) [PMID 32814053]; GSN (IntAct) [PMID 32814053]; HRAS (IntAct) [PMID 32814053]; HSPB1 (IntAct) [PMID 32814053]; HTT (IntAct) [PMID 32814053]; JPH2 (IntAct/BioGRID) [PMID 30021884]; KCNIP3 (IntAct) [PMID 32814053]; KIF1B (IntAct) [PMID 32814053]; KLF11 (IntAct) [PMID 32814053]; KLK6 (IntAct) [PMID 32814053]; NUP58 (IntAct) [PMID 32814053]; PRPS1 (IntAct) [PMID 32814053]; RIGI (BioGRID) [PMID 32513696].
TMTC1 interacts with VIRMA (BioGRID) [PMID 29507755]; WFS1 (IntAct) [PMID 32814053]; ZDHHC17 (IntAct/BioGRID) [PMID 24705354].